Organism: Homo sapiens
Source: Probes & Drugs

Targets (16):
- FFP: biochemical pActivity 4.4
- THRB (thyroid hormone receptor beta): biochemical pActivity 4.35
- CYP3A4 (cytochrome P450 family 3 subfamily A member 4): biochemical pActivity 6.1
- NFO: biochemical pActivity 5.0
- CYP1A2 (cytochrome P450 family 1 subfamily A member 2): biochemical pActivity 4.6
- GRM6 (glutamate metabotropic receptor 6): agonist; biochemical pActivity 6.4
- GRM7 (glutamate metabotropic receptor 7): agonist; biochemical pActivity 4.45
- ALDH1A1 (aldehyde dehydrogenase 1 family member A1): biochemical pActivity 5.45
- PYGM (glycogen phosphorylase, muscle associated): inhibitor
- GRM4 (glutamate metabotropic receptor 4): agonist; biochemical pActivity 5.9; cellular pActivity 6.0
- GRM8 (glutamate metabotropic receptor 8): agonist; biochemical pActivity 6.7
- PRKCQ (protein kinase C theta): inhibitor
- FBXO3 (F-box protein 3): biochemical pActivity 4.4
- BLM (BLM RecQ like helicase): biochemical pActivity 8.55
- KDM4E (lysine demethylase 4E): biochemical pActivity 4.4
- PDPK1 (3-phosphoinositide dependent protein kinase 1): inhibitor

Compound: DEXFOSFOSERINE
